GO term: response to mercury ion
Species: Pseudomonas aeruginosa PAO1
Database: Gene Ontology annotations
Description: Any process that results in a change in state or activity of a cell or an organism (in terms of movement, secretion, enzyme production, gene expression, etc.) as a result of a mercury ion stimulus.
Identifier: GO:0046689
Synonyms: response to mercury
Parent terms: is a response to metal ion
Aspect: biological process
Evidence codes: IMP mutant phenotype

Genes annotated directly (1):
- PA0320 (hypothetical protein): involved in, IMP PMID:22990488
